Organism: Drosophila melanogaster
Source: Gene Ontology annotations
Aspect: molecular function
Evidence codes: TAS traceable author statement

Genes annotated directly (1):
- na (narrow abdomen): enables, TAS PMID:24639627

Further genes annotated to more specific terms (11):
CG10864 CG1688 CG34396 CG42340 CG42594 CG43155 galene Ork1 sand Task6 Task7

GO term: leak channel activity
Enables the transport of a solute across a membrane via a narrow pore channel that is open even in an unstimulated or 'resting' state.
Identifier: GO:0022840
Parent terms: is a narrow pore channel activity
Child terms with annotated genes: potassium ion leak channel activity (11)
